Relations of Homo sapiens GUSBP1 in curated interaction databases, through Pathway Commons

GUSBP1 interacts with ADRB2 (IntAct) [PMID 32814053]; BRCA1 (BioGRID) [PMID 22990118]; CHAT (IntAct) [PMID 32814053]; DMWD (IntAct) [PMID 32814053]; EEF1A1 (IntAct) [PMID 16169070]; FGFR3 (IntAct) [PMID 16169070, 32814053]; GSN (IntAct) [PMID 32814053]; HSPA5 (IntAct) [PMID 32814053]; SETDB1 (IntAct) [PMID 16169070]; SPRED1 (IntAct) [PMID 32814053]; SUMO2 (IntAct) [PMID 16169070]; TP53 (IntAct) [PMID 16169070]; TRIM25 (BioGRID) [PMID 29117863]; UNC119 (IntAct) [PMID 16169070]; VIRMA (BioGRID) [PMID 29507755]; YTHDC1 (BioGRID) [PMID 34048709].